Curated Gene Ontology annotations of one organism
Evidence codes: IMP mutant phenotype; ISS sequence or structural similarity; TAS traceable author statement

cytoplasm (cellular component, GO:0005737)
- NPR1 (BTB/POZ domain and ankyrin repeat-containing protein NPR1): located in, ISS

nucleus (cellular component, GO:0005634)
- NPR1: located in, ISS

defense response (biological process, GO:0006952)
- NPR1: involved in, TAS PMID:24407603

response to salt stress (biological process, GO:0009651)
- NPR1: involved in, IMP PMID:24407603

response to water deprivation (biological process, GO:0009414)
- NPR1: involved in, IMP PMID:24407603

Organism: Malus hupehensis
